Organism: Homo sapiens
Source: Enrichr library Virus-Host PPI P-HIPSTer 2020
Set type: human proteins that interact, or are predicted to interact, with a virus or viral protein
Resource: http://phipster.org/

Genes (54):
ABHD12B, ABL1, APP, ATAD2B, ATM, BAG3, CHERP, CTNNB1, CUL1, CYC1, EP300, EPHX3, EPHX4, ESR1, EZR, FN1, GRB2, GRK2, HSPA4, HSPA5, HSPA8, IL12B, MACF1, MEST, MSN,
MTSS2, PEX5, PGAP1, PPME1, PRPF6, PSME3, PTK2, PTK2B, RAD23B, SFN, SGTA, SIN3A, SIN3B, SMARCA4, SPTA1, SRC, STAT1, STAT3, TCERG1, TLN2, TRIM28, UBC, VARS1, YWHAB, YWHAE,
YWHAG, YWHAH, YWHAQ, YWHAZ

Set: Influenza A virus (A/California/04/2009(H1N1)) matrix protein 1 (gene: M1)
